# positive regulation of lipid storage (GO:0010884)

Organism: Mus musculus
Source: miEAA, GO Annotations indirect mature

microRNAs (63):
- mmu-miR-100-5p
- mmu-miR-105
- mmu-miR-122-5p
- mmu-miR-124-3p
- mmu-miR-126a-5p
- mmu-miR-129-5p
- mmu-miR-149-5p
- mmu-miR-150-5p
- mmu-miR-155-5p
- mmu-miR-181a-5p
- mmu-miR-1896
- mmu-miR-1933-3p
- mmu-miR-1983
- mmu-miR-24-3p
- mmu-miR-26a-5p
- mmu-miR-27a-5p
- mmu-miR-291a-3p
- mmu-miR-291a-5p
- mmu-miR-291b-5p
- mmu-miR-294-3p
- mmu-miR-295-3p
- mmu-miR-297a-5p
- mmu-miR-297b-5p
- mmu-miR-297c-5p
- mmu-miR-302a-3p
- mmu-miR-302b-3p
- mmu-miR-302d-3p
- mmu-miR-3064-5p
- mmu-miR-3085-3p
- mmu-miR-3087-3p
- mmu-miR-3097-3p
- mmu-miR-3098-5p
- mmu-miR-3110-5p
- mmu-miR-324-3p
- mmu-miR-329-3p
- mmu-miR-33-5p
- mmu-miR-3470b
- mmu-miR-3473c
- mmu-miR-3473d
- mmu-miR-362-3p
- mmu-miR-412-3p
- mmu-miR-425-5p
- mmu-miR-434-3p
- mmu-miR-466d-5p
- mmu-miR-466i-5p
- mmu-miR-466k
- mmu-miR-466l-5p
- mmu-miR-466n-5p
- mmu-miR-490-3p
- mmu-miR-5119
- mmu-miR-5125
- mmu-miR-5127
- mmu-miR-541-5p
- mmu-miR-568
- mmu-miR-669d-5p
- mmu-miR-674-5p
- mmu-miR-675-3p
- mmu-miR-703
- mmu-miR-717
- mmu-miR-760-3p
- mmu-miR-883a-5p
- mmu-miR-99a-5p
- mmu-miR-99b-5p
